Set: GOBP_RESPONSE_TO_AMINE
Species: Homo sapiens
Database: MSigDB 2026.2.Hs, GO biological process
Description: response to amine
Exact source: GO:0014075

Members (35):
- CD4 (CD4 molecule)
- DRD4 (dopamine receptor D4)
- CALM3 (calmodulin 3)
- GRIA1 (glutamate ionotropic receptor AMPA type subunit 1)
- RGS2 (regulator of G protein signaling 2)
- GLDC (glycine decarboxylase)
- MYD88 (MYD88 innate immune signal transduction adaptor)
- ITGA2 (integrin subunit alpha 2)
- CPS1 (carbamoyl-phosphate synthase 1)
- EDNRA (endothelin receptor type A)
- CDK1 (cyclin dependent kinase 1)
- CAD (carbamoyl-phosphate synthetase 2, aspartate transcarbamylase, and dihydroorotase)
- UROS (uroporphyrinogen III synthase)
- DRD2 (dopamine receptor D2)
- SLC1A1 (solute carrier family 1 member 1)
- ADAMTS13 (ADAM metallopeptidase with thrombospondin type 1 motif 13)
- RANBP2 (RAN binding protein 2)
- RRM2B (ribonucleotide reductase regulatory TP53 inducible subunit M2B)
- RGS4 (regulator of G protein signaling 4)
- ASS1 (argininosuccinate synthase 1)
- GRM5 (glutamate metabotropic receptor 5)
- ITGAM (integrin subunit alpha M)
- PPP1R9B (protein phosphatase 1 regulatory subunit 9B)
- SIGMAR1 (sigma receptor chaperone 1)
- KCNC2 (potassium voltage-gated channel subfamily C member 2)
- KCNC1 (potassium voltage-gated channel subfamily C member 1)
- RGS17 (regulator of G protein signaling 17)
- PITX3 (paired like homeodomain 3)
- CNR2 (cannabinoid receptor 2)
- EDN1 (endothelin 1)
- FOSB (FosB proto-oncogene, AP-1 transcription factor subunit)
- RGS9 (regulator of G protein signaling 9)
- TNF (tumor necrosis factor)
- SOD1 (superoxide dismutase 1)
- OXT (oxytocin/neurophysin I prepropeptide)
